Compound: PD182853
Species: Homo sapiens
Database: Probes & Drugs

Targets (16):
- GABRA1 (gamma-aminobutyric acid type A receptor subunit alpha1): biochemical pActivity 6.7
- GABRA2 (gamma-aminobutyric acid type A receptor subunit alpha2): biochemical pActivity 6.7
- GABRA3 (gamma-aminobutyric acid type A receptor subunit alpha3): biochemical pActivity 6.7
- GABRA4 (gamma-aminobutyric acid type A receptor subunit alpha4): biochemical pActivity 6.7
- GABRA5 (gamma-aminobutyric acid type A receptor subunit alpha5): biochemical pActivity 6.7
- GABRA6 (gamma-aminobutyric acid type A receptor subunit alpha6): biochemical pActivity 6.7
- GABRB1 (gamma-aminobutyric acid type A receptor subunit beta1): biochemical pActivity 6.7
- GABRB2 (gamma-aminobutyric acid type A receptor subunit beta2): biochemical pActivity 6.7
- GABRB3 (gamma-aminobutyric acid type A receptor subunit beta3): biochemical pActivity 6.7
- GABRD (gamma-aminobutyric acid type A receptor subunit delta): biochemical pActivity 6.7
- GABRE (gamma-aminobutyric acid type A receptor subunit epsilon): biochemical pActivity 6.7
- GABRG1 (gamma-aminobutyric acid type A receptor subunit gamma1): biochemical pActivity 6.7
- GABRG2 (gamma-aminobutyric acid type A receptor subunit gamma2): biochemical pActivity 6.7
- GABRG3 (gamma-aminobutyric acid type A receptor subunit gamma3): biochemical pActivity 6.7
- GABRP (gamma-aminobutyric acid type A receptor subunit pi): biochemical pActivity 6.7
- GABRQ (gamma-aminobutyric acid type A receptor subunit theta): biochemical pActivity 6.7
